Gene set: CTCF 27219007 Chip-Seq Bcells Human
Species: Homo sapiens
Database: Enrichr library ChEA 2022
Study: PMID:27219007
Set type: target genes near binding peaks of a transcription factor in ChIP experiments
Resource: https://maayanlab.cloud/chea3/

Genes (1633):
AACS, AADACL4, AANAT, ABCC8, ABHD15, ABR, ABTB2, ACAP3, ACBD4, ACBD6, ACKR5, ACOT2, ACOT7, ACOT8, ACP5, ACSM5, ACTG1, ACTG2, ACTL8, ACTN1, ACTR6, ACTRT2, ACVR1B, ACVRL1, ADAM12,
ADAM15, ADAMTS10, ADAMTS5, ADAMTS8, ADAMTSL2, ADAMTSL3, ADAMTSL4, ADAMTSL5, ADCY4, ADK, ADORA1, ADPRHL1, ADRA2C, AFAP1, AFG2B, AGBL1, AGBL5, AGMAT, AGRN, AGT, AGTRAP, AHDC1, AIFM2, AJAP1, AK5,
AKR7A2, AKR7A3, AKT1, ALB, ALDH3A1, ALDH4A1, ALG6, ALPL, ALPP, ALX1, AMHR2, AMMECR1L, AMOTL1, ANKLE2, ANKRD2, ANKRD30A, ANKRD33, ANKRD36, ANKRD53, ANO2, ANO3, ANXA11, AP1G2, AP2A2, APBB1,
APC2, APEH, APLNR, APLP1, APOA1, APOA5, APOC3, APOE, AQP11, AQP6, ARFGAP2, ARG2, ARHGAP12, ARHGAP20, ARHGAP29, ARHGAP9, ARHGEF15, ARHGEF16, ARHGEF17, ARHGEF19, ARHGEF2, ARID2, ARID3A, ARID5B, ARL3,
ARL4A, ARL6IP4, ART1, AS3MT, ASAP3, ASH1L, ASIP, ASPG, ASPHD1, ATAD3C, ATCAY, ATL3, ATOH7, ATP13A2, ATP2A3, ATP8A2, ATP8B2, AURKAIP1, AVPR1A, AVPR1B, B3GALT6, B3GNT4, B3GNT5, B3GNT7, B4GALNT4,
B4GALT2, BAIAP2L2, BAIAP3, BARHL2, BCAR3, BCAT2, BCL11A, BCL11B, BDNF, BEND5, BEST1, BEST4, BGLAP, BHLHE22, BHLHE41, BIN1, BMP4, BMP8A, BMPR1A, BRSK2, BSND, BTBD16, BTBD17, BTBD18, BTG2,
BTNL3, C1QA, C1QC, C1QL2, C1QTNF4, C1R, C2CD4D, C8B, CA14, CACHD1, CACNA1C, CACNA1E, CACNA1H, CACNA1S, CACNA2D2, CACNB2, CADM1, CADPS, CALCA, CALCB, CALHM3, CALM1, CALML3, CALML4, CALML6,
CALY, CAMK1D, CAMK1G, CAMK2N1, CAMTA1, CAPN3, CAPZB, CASKIN1, CASZ1, CATSPER4, CBFA2T3, CBS, CBX4, CBY3, CCDC137, CCDC142, CCDC154, CCDC17, CCDC24, CCDC27, CCDC28B, CCDC30, CCDC40, CCDC59, CCDC6,
CCDC8, CCDC83, CCDC85C, CCDC88B, CCDC88C, CCL22, CCNJ, CCS, CD14, CD160, CD164L2, CD1D, CD247, CD248, CD320, CD58, CD6, CD7, CD72, CD9, CDC20, CDC42, CDC42EP2, CDC7, CDCA4,
CDCA8, CDCP2, CDH11, CDH13, CDH23, CDH24, CDH3, CDH4, CDK11A, CDK13, CDK17, CDK2AP1, CEACAM18, CEACAM6, CEBPE, CELA1, CELA3A, CELA3B, CELF2, CELF3, CELSR1, CELSR2, CELSR3, CENPM, CFAP144,
CGN, CHD4, CHD5, CHGA, CHP2, CHRM1, CHRM4, CHRNA10, CHRNA3, CHRNB2, CHRNB4, CHST1, CHST3, CIMAP1A, CIRBP, CISD3, CLCNKB, CLDN19, CLIC4, CLIP2, CLK2, CLPB, CLSPN, CLSTN1, CMPK1,
CMTM3, CNFN, CNGB1, CNIH3, CNKSR1, CNN3, CNTN2, COL13A1, COL16A1, COL2A1, COL6A2, COL8A2, COL9A2, COMTD1, COPZ1, CORO2A, CORO7, CORT, COX5A, COX6A1, CPEB1, CPLX3, CPN1, CPNE7, CPNE8,
CPSF6, CPT1A, CPT1B, CPXM2, CPZ, CR1L, CRABP2, CRCT1, CREB3L1, CREBZF, CREM, CRIPTO, CRK, CROCC, CRTAC1, CRYGC, CSHL1, CTDSP2, CTNNBIP1, CTSD, CTSH, CTXN1, CUL4A, CWH43, CXCL12,
CXCL17, CYB5R1, CYB5R3, CYFIP1, CYP26A1, CYP2A13, CYP46A1, CYP4X1, DAB1, DACT3, DAZAP1, DBNDD2, DCAF5, DCDC2B, DCLK1, DCST2, DDAH1, DDHD1, DDIT4, DDOST, DDX20, DDX27, DDX47, DEAF1, DECR2,
DENND1B, DENND4B, DENND5B, DEPDC7, DFFB, DHDH, DHRS3, DHRS4L2, DHTKD1, DHX58, DIAPH3, DIDO1, DIRAS3, DKK3, DLAT, DLG4, DLGAP3, DLK1, DLL4, DLX3, DMAP1, DMRTA2, DNAH9, DNAJA4, DNAJB13,
DNAJC11, DNAJC4, DNAJC6, DNAJC7, DNASE1, DNASE1L2, DNM1, DNM2, DNMT3A, DPAGT1, DPEP1, DPF2, DPYSL5, DRC12, DRC8, DRD2, DRD5, DSCAM, DSCAML1, DUSP15, DUSP16, DUSP23, DUSP8, DVL1, DVL2,
DYRK3, DZIP1, DZIP1L, E2F2, E4F1, ECE1, ECHDC2, ECSIT, EDARADD, EDN1, EDN2, EEIG2, EFHD2, EFNA1, EFNA4, EFNB2, EFS, EGLN2, EGLN3, EGR2, EIF3A, EIF4G3, EIF5AL1, ELAVL3, ELAVL4,
ELF3, ELFN2, ELK4, ELN, ELOVL1, EMX2, ENAH, ENHO, ENPP7, ENTPD2, EPB41, EPB42, EPHA10, EPHA2, EPHA4, EPHA8, EPHX1, EPN3, EPOR, EPPK1, ERICH1, ERRFI1, ESPN, ESYT1, ETNK2,
EXOC3L2, EXOSC6, EXTL1, EZR, F10, F2, F5, FABP3, FADS1, FADS2, FAM131C, FAM149B1, FAM167B, FAM170B, FAM171A1, FAM180B, FAM186B, FAM32A, FAM43B, FAM53B, FAM76A, FAM78B, FAM89B, FAR1, FATE1,
FBLIM1, FBXL14, FBXL22, FBXO2, FBXO42, FBXO44, FBXO6, FCN3, FCRL6, FDPS, FERMT3, FES, FGF12, FGF19, FGF21, FGF3, FGF4, FGF6, FGF7, FGF8, FGFBP3, FHOD3, FIGNL2, FKBP4, FLRT1,
FMN2, FMO4, FN3KRP, FNBP1L, FNDC5, FOSL1, FOXA1, FOXB1, FOXD2, FOXE3, FOXG1, FOXH1, FOXJ3, FOXL1, FOXL2, FOXN4, FRAT1, FREM2, FSCN3, FSTL3, FUBP1, FUCA1, FUCA2, FUT4, FXYD4,
FXYD7, FZD10, FZD2, FZD4, FZD8, GABPB2, GABRD, GAD2, GADD45A, GAL, GALE, GALK1, GALNT2, GALNT4, GALR1, GAPDHS, GAS1, GAS2, GATAD2B, GBP6, GDF10, GDF2, GFAP, GFER, GFI1,
GFPT2, GGN, GHRH, GINS2, GIP, GIPC2, GIT1, GJA4, GJA9, GJB3, GJB4, GLIS2, GLTPD2, GMEB1, GNA14, GNAI3, GNB1, GNB5, GNG8, GOLGA7B, GOT1, GP1BA, GPC6, GPD1, GPHA2,
GPHN, GPN2, GPR108, GPR12, GPR137, GPR137B, GPR148, GPR153, GPR157, GPR179, GPR25, GPR3, GPR45, GPR55, GPR6, GPR83, GPR88, GPRC5A, GPRIN2, GRHL3, GRID1, GRIK3, GRIK4, GRIN2A, GRIN2B,
GRIP2, GRK1, GRK5, GRM1, GRWD1, GSTP1, GSTT2, GUCA2A, GUCA2B, GUCY1A2, H6PD, HAPLN3, HARBI1, HAS3, HAUS8, HAX1, HCRTR1, HDGF, HECTD2, HECW2, HES3, HES4, HES5, HEYL, HFM1,
HHAT, HIVEP3, HKDC1, HMBS, HMCN1, HMG20A, HMGN2, HMX1, HMX3, HNRNPR, HOOK1, HOOK2, HORMAD1, HOXB8, HOXC10, HOXC4, HOXD12, HP1BP3, HPCA, HPX, HRAS, HS3ST2, HS3ST6, HSD17B10, HSPA12A,
HSPB7, HSPB8, HSPG2, HTR1D, HTR6, HTRA4, ICMT, IER5, IFFO2, IFI6, IFITM1, IFITM5, IFT25, IGDCC4, IGF1R, IGF2, IGFALS, IGFBP4, IGFN1, IGSF22, IGSF9, IGSF9B, IL17D, IL17RC, IL19,
IL20, IL32, INF2, INPP5D, INPP5F, INPPL1, INSL3, INSR, INSRR, IPO13, IQCF6, IQGAP3, IRGQ, IRS1, ISG15, ISX, ISYNA1, ITGB4, ITLN2, ITPK1, ITPKB, JAG2, JMJD7-PLA2G4B, JMJD8, JUN,
KBTBD13, KCNA1, KCNA3, KCNA5, KCNAB2, KCNC4, KCND3, KCNF1, KCNG3, KCNIP2, KCNIP3, KCNJ11, KCNK1, KCNK10, KCNQ4, KCTD12, KCTD15, KDM1A, KDM2B, KIF17, KIF1B, KIF21B, KIF26A, KIF26B, KIF2C,
KIFAP3, KLF1, KLF11, KLF12, KLF2, KLHL12, KLHL17, KLHL21, KLK6, KNCN, KPNA6, KRT18, KRT5, KRTAP10-4, KRTAP5-1, KRTAP5-5, KRTAP9-3, LAD1, LARP6, LAT2, LAX1, LCAT, LCE1A, LCE1B, LCE1C,
LCE1E, LCE1F, LCE2A, LCE2D, LCE3A, LCE3E, LCN9, LCNL1, LCOR, LCTL, LDB3, LDLRAP1, LEFTY2, LENEP, LENG9, LETMD1, LGI2, LGR4, LGR6, LHPP, LHX1, LHX8, LILRB4, LIMD2, LINGO1,
LMNA, LMO1, LMO4, LOXL4, LPGAT1, LRCH1, LRFN5, LRIG2, LRP2, LRP6, LRP8, LRRC10, LRRC10B, LRRC20, LRRC32, LRRC41, LRRC47, LRRC55, LRRK1, LRRN1, LSM10, LSP1, LSR, LTB4R2, LTBP3,
LTC4S, LTF, LUC7L, LYL1, LYPD1, LYPD6B, LYSMD2, MADD, MAFB, MAGEL2, MAGI3, MAML3, MAN1C1, MAN2A2, MANEAL, MAP1LC3B, MAP1LC3C, MAP3K6, MAP6, MAP7D1, MAPK11, MAPKBP1, MARCKSL1, MARK2, MARVELD1,
MASP2, MATN1, MBD3, MC1R, MC5R, MCAM, MCOLN2, MDK, MEAF6, MED13, MEF2D, MEFV, MEGF6, MEGF8, METRN, MEX3C, MIDN, MIF, MINPP1, MIXL1, MKNK1, MKX, MLLT10, MMEL1, MMP17,
MMRN2, MN1, MOB2, MOG, MOGAT2, MOV10, MPP3, MRAS, MRGPRD, MRGPRE, MRGPRF, MRGPRG, MRGPRX1, MRGPRX4, MRPL11, MRPL12, MRPL20, MRPL23, MRPL24, MRPL53, MRPL9, MRPS15, MS4A6E, MSH4, MSL2,
MSLN, MTA1, MTF1, MUC1, MUC16, MUC2, MUC5B, MUC6, MXD4, MXRA8, MYBPC3, MYBPH, MYC, MYH7, MYL10, MYLK3, MYO15A, MYO5B, MYO7B, MYOC, MYOZ3, MYSM1, NAB2, NADK, NASP,
NAV1, NBL1, NBPF1, NBPF10, NBPF15, NBPF3, NCCRP1, NCDN, NCKAP5L, NDUFB7, NDUFS8, NECAP2, NEFL, NES, NFASC, NFATC4, NFKB2, NGB, NHERF2, NHLRC4, NIPAL3, NKAIN1, NKX1-2, NKX2-1, NKX6-3,
NLRP1, NLRP6, NME4, NMNAT1, NNAT, NOC2L, NODAL, NOL11, NOL9, NOP2, NOS1, NOS1AP, NOTCH1, NOTCH2, NOVA2, NPAS1, NPAS3, NPAS4, NPAT, NPFF, NPFFR1, NPHP4, NPPB, NPTX1, NQO2,
NR0B2, NR1H3, NR5A1, NR5A2, NRN1L, NRTN, NRXN2, NSUN4, NT5C1A, NT5DC2, NTN1, NTN4, NTRK1, NTRK3, NUAK1, NUCKS1, NUDT17, NUDT8, NXN, OAF, OBSCN, OBSL1, OCA2, OGDHL, ONECUT1,
OPN4, OPRK1, OPTC, OR10G2, OR10G9, OR10H2, OR10Q1, OR10S1, OR10V1, OR2G6, OR2H1, OR2L13, OR4A16, OR4C46, OR4D5, OR4N2, OR4S1, OR51L1, OR51S1, OR56A5, OR8J3, ORAI1, OSM, OTUD3, OXT,
P2RX2, P2RX3, P2RY11, P2RY2, P4HA1, PABPC1L, PABPC3, PABPC4, PABPN1, PACS1, PADI2, PADI3, PADI6, PAFAH1B3, PAFAH2, PANK4, PAOX, PAQR7, PARK7, PARP6, PARVA, PAWR, PAX2, PAX6, PBRM1,
PCBD1, PCDH8, PCDHA8, PCDHGA10, PCGF2, PCGF5, PCNT, PCSK7, PCSK9, PDCD4, PDE3B, PDIK1L, PDLIM1, PDPK1, PDPN, PDX1, PDYN, PDZD7, PDZK1IP1, PEAR1, PELI3, PFKP, PGD, PGM1, PGR,
PHF13, PHLDA2, PHLDA3, PIAS3, PIGV, PIGZ, PIK3CD, PIK3R3, PINK1, PIP4K2A, PIP4K2B, PIP5K1C, PIRT, PITPNM1, PITPNM3, PIWIL1, PKLR, PKP3, PLA2G12B, PLA2G2D, PLA2G2E, PLA2G2F, PLA2G4F, PLAC9, PLCG1,
PLCH2, PLD6, PLEKHA1, PLEKHA6, PLEKHA7, PLEKHG5, PLEKHH1, PLEKHH3, PLEKHM2, PLIN4, PLK3, PLOD2, PLRG1, PLXNA2, PLXNC1, PMVK, PNLIPRP2, PNPLA5, PODN, PODNL1, POFUT4, POGK, POLD4, POLR2G, POLR3A,
POU2F3, POU3F1, POU4F2, PPFIA4, PPL, PPM1J, PPP1R1A, PPP1R9B, PPP2R5A, PRAMEF12, PRB2, PRDM16, PRDM2, PRDX2, PRDX3, PRKAB2, PRKACB, PRKAG1, PRKCB, PRKCQ, PRKCZ, PRLHR, PRMT6, PRMT8, PRND,
PROK1, PROX1, PRPF18, PRPF38A, PRPH, PRSS21, PRSS22, PRSS33, PRSS38, PRSS8, PRTFDC1, PSG11, PSKH1, PSMB10, PSMD4, PSPN, PTCHD3, PTDSS2, PTGER1, PTGFR, PTGFRN, PTGS2, PTHLH, PTMA, PTMS,
PTP4A2, PTPN11, PTPN2, PTPN5, PTPN6, PTPN7, PTPRCAP, PTPRF, PTPRT, PTPRU, PUSL1, PXN, PYGM, RAB13, RAB25, RAB3GAP2, RAB42, RAB4A, RABIF, RAD54L, RALGPS2, RAP1GAP, RAP1GAP2, RAPSN, RASAL1,
RASD2, RASGRP2, RASSF10, RASSF3, RASSF5, RASSF9, RAVER1, RAVER2, RBM17, RBM4B, RBP3, RBP7, RBPMS2, RCAN3, RCC2, RCOR1, RCOR3, RCVRN, RDH5, RELT, REPIN1, REST, RET, RFX7, RGL3,
RGS11, RHBDF1, RHBDL1, RHBG, RHCG, RHOG, RIC8A, RILPL1, RIMS3, RLF, RNASE7, RNASEH2C, RNF11, RNF169, RNF186, RNF187, RNF207, RNF220, RNF26, RNF8, RNLS, RNPEP, ROBO4, ROR1, RORC,
RPAIN, RPRM, RPS6KA4, RPS6KL1, RRAD, RRBP1, RSPH6A, RTKN, RTN1, RTN2, RTN4RL1, RTN4RL2, RUMY1, RUNX3, RWDD3, RXFP4, RYR3, S100A1, S100A6, S100A7, S100A9, S1PR2, S1PR5, SALL3, SAMD11,
SAMD14, SAT2, SAXO6, SBK2, SBSN, SCARB1, SCCPDH, SCGB1D2, SCGB1D4, SCGB2A1, SCMH1, SCN3B, SCNN1D, SCRIB, SCRT2, SCT, SDC3, SDF4, SDHAF1, SEC13, SEC14L5, SEC16B, SEMA6D, SENP3, SETD1A,
SF1, SFN, SFPQ, SFT2D3, SFTPA1, SFTPA2, SFXN3, SGCA, SGMS1, SH2B3, SH2D4B, SH3BGRL3, SH3BP5L, SH3GLB1, SHBG, SHCBP1, SHISA2, SHISA4, SIGIRR, SIGLEC1, SIK1, SIX4, SKI, SLC12A5, SLC14A2,
SLC16A1, SLC16A11, SLC16A12, SLC16A3, SLC22A1, SLC22A11, SLC22A6, SLC22A8, SLC24A2, SLC25A16, SLC25A19, SLC25A22, SLC25A34, SLC26A11, SLC26A5, SLC27A3, SLC28A1, SLC2A1, SLC2A7, SLC34A1, SLC35C1, SLC37A4, SLC38A8, SLC39A12, SLC43A1,
SLC44A3, SLC45A1, SLC47A2, SLC5A5, SLC6A9, SLFN5, SLFNL1, SLIT1, SLK, SMAD6, SMAD7, SMAGP, SMARCA4, SMG5, SMG7, SMTNL1, SMTNL2, SMYD5, SNAI3, SNCG, SNRNP40, SNUPN, SNX33, SOAT1, SORCS3,
SOX10, SOX2, SOX21, SOX9, SPATA20, SPATA3, SPEM1, SPESP1, SPI1, SPN, SPOCD1, SPON1, SPRN, SPRR1B, SPRR3, SPRY2, SPSB1, SPSB2, SRM, SRMS, SRRM1, SRRM4, SRRM5, SSBP3, ST14,
ST6GALNAC5, ST8SIA2, STIM1, STIP1, STK11, STK32B, STK32C, STMN3, STOX1, STUB1, STX1B, STX3, STX5, SUDS3, SULF2, SVIL, SYCE1, SYNPO, SYNPO2L, SYT12, SYT13, SYT15, SYT6, SYT7, SYTL1,
TACR2, TADA1, TAF5, TAF5L, TAGLN, TALDO1, TAS1R1, TAS1R2, TAS1R3, TBKBP1, TBX10, TBX4, TBXA2R, TCERG1L, TCF3, TCF7L2, TCHH, TCN2, TCP11L2, TDRD10, TDRD3, TELO2, TEX264, TFAP2E, TFAP4,
TGFB1I1, TGFB3, TH, THADA, THRAP3, THSD1, TICAM1, TIGD2, TIPE3, TIPRL, TJP1, TLE3, TLN2, TM6SF2, TM7SF2, TMC2, TMC8, TMCC2, TMCO4, TMEM102, TMEM114, TMEM119, TMEM125, TMEM132A, TMEM132D,
TMEM147, TMEM200B, TMEM201, TMEM219, TMEM233, TMEM25, TMEM278, TMEM39B, TMEM50A, TMEM52, TMEM54, TMEM59L, TMEM61, TMEM79, TMEM80, TMEM82, TMEM88, TMEM92, TMOD4, TMPRSS6, TNFAIP2, TNFRSF14, TNFRSF18, TNFRSF1B, TNFRSF25,
TNFRSF4, TNFRSF8, TNFRSF9, TNN, TNNI1, TNNI2, TNNT3, TOM1L2, TOMM40L, TP53I11, TP53I3, TP73, TPR, TPRG1L, TRABD, TRAF3, TREH, TRH, TRIM17, TRIM46, TRIM54, TRIM63, TRIM67, TRNAU1AP, TRNP1,
TRPM1, TRPM5, TRPT1, TRPV1, TSGA10IP, TSHZ3, TSLIG3C, TSPAN1, TSPAN32, TSPAN4, TSSC4, TTC22, TUBA3C, TUBA8, TUBB3, TUBGCP5, TULP1, TULP3, TYRO3, TYSND1, U2AF2, UBASH3B, UBE2F, UBE2J2, UBE2Q1,
UBE2S, UBE4B, UBL4B, UBQLNL, UBTD1, UBXN1, UCMA, UCN, UCN2, UCN3, UHMK1, ULK3, UNC45B, UNC93A, UQCRHL, UROD, USE1, USH1C, USP35, USP48, USP6, UTF1, UTP14C, UTP6, UTS2R,
VANGL1, VANGL2, VASH1, VASN, VDR, VILL, VIM, VPS13D, VSIG8, VWA1, VWA5B1, VWCE, VWF, WBP4, WDR18, WDR26, WDR88, WDTC1, WFDC1, WNT1, WNT10B, WNT2B, WNT3A, WNT4, WSCD1,
WT1, WTIP, XKR8, YEATS4, YPEL2, YTHDF2, YY1, YY1AP1, ZBTB17, ZBTB40, ZBTB44, ZBTB45, ZBTB47, ZBTB48, ZBTB5, ZBTB7B, ZBTB8A, ZC3H7A, ZCCHC24, ZDHHC22, ZDHHC24, ZFP36L2, ZFPM1, ZFYVE27, ZHX2,
ZIC5, ZMYM1, ZMYM2, ZMYM5, ZNF135, ZNF20, ZNF219, ZNF281, ZNF319, ZNF408, ZNF428, ZNF461, ZNF491, ZNF496, ZNF503, ZNF593, ZNF621, ZNF648, ZNF668, ZNF683, ZNF692, ZNF747, ZNF750, ZNF771, ZNF827,
ZNF839, ZNHIT2, ZPBP2, ZRANB2, ZSCAN2, ZSCAN20, ZYG11A, ZZZ3
